Gene list: LINC00499
Species: Homo sapiens
Database: Enrichr library lncHUB lncRNA Co-Expression
Set type: genes whose expression correlates most with the named gene across public RNA-seq samples
Resource: https://amp.pharm.mssm.edu/lnchub/

Genes (100):
- GRIA1 (glutamate ionotropic receptor AMPA type subunit 1)
- FUT9 (fucosyltransferase 9)
- ELMOD1 (ELMO domain containing 1)
- ADCY2 (adenylate cyclase 2)
- GRIN1 (glutamate ionotropic receptor NMDA type subunit 1)
- PNMA8C (PNMA family member 8C)
- GPM6A (glycoprotein M6A)
- CELF5 (CUGBP Elav-like family member 5)
- CHN1 (chimerin 1)
- APBA2 (amyloid beta precursor protein binding family A member 2)
- QKI (QKI, KH domain containing RNA binding)
- ASPNAT (aspartate N-acetyltransferase)
- DNAJC6 (DnaJ heat shock protein family (Hsp40) member C6)
- SYT11 (synaptotagmin 11)
- CTNND2 (catenin delta 2)
- SCN2B (sodium voltage-gated channel beta subunit 2)
- DLGAP1 (DLG associated protein 1)
- SEPTIN3 (septin 3)
- SLCO1C1 (solute carrier organic anion transporter family member 1C1)
- CYP46A1 (cytochrome P450 family 46 subfamily A member 1)
- SPARCL1 (SPARC like 1)
- SLC9A6 (solute carrier family 9 member A6)
- CLASP2 (cytoplasmic linker associated protein 2)
- FAM168A (family with sequence similarity 168 member A)
- CAMKV (CaM kinase like vesicle associated)
- ANK2 (ankyrin 2)
- CORO2B (coronin 2B)
- TAFA5 (TAFA chemokine like family member 5)
- AHCYL1 (adenosylhomocysteinase like 1)
- NRXN1 (neurexin 1)
- KIF3C (kinesin family member 3C)
- SLC39A12 (solute carrier family 39 member 12)
- RAB6B (RAB6B, member RAS oncogene family)
- BSN (bassoon presynaptic cytomatrix protein)
- ALDOC (aldolase, fructose-bisphosphate C)
- GNAO1 (G protein subunit alpha o1)
- FEZ1 (fasciculation and elongation protein zeta 1)
- NDRG2 (NDRG family member 2)
- EFR3B (EFR3 homolog B)
- RTN3 (reticulon 3)
- KCNA2 (potassium voltage-gated channel subfamily A member 2)
- CREG2 (cellular repressor of E1A stimulated genes 2)
- ADCYAP1R1 (ADCYAP receptor type I)
- SH3GL2 (SH3 domain containing GRB2 like 2, endophilin A1)
- VXN (vexin)
- CDH20 (cadherin 20)
- MLC1 (modulator of VRAC current 1)
- DAAM2 (dishevelled associated activator of morphogenesis 2)
- IL17D (interleukin 17D)
- DDX25 (DEAD-box helicase 25)
- APC (APC regulator of Wnt signaling pathway)
- PEA15 (proliferation and apoptosis adaptor protein 15)
- NTRK2 (neurotrophic receptor tyrosine kinase 2)
- GABRG1 (gamma-aminobutyric acid type A receptor subunit gamma1)
- TTYH2 (tweety family member 2)
- RFTN2 (raftlin family member 2)
- P2RY12 (purinergic receptor P2Y12)
- PLEKHB1 (pleckstrin homology domain containing B1)
- NCAM1 (neural cell adhesion molecule 1)
- TSPAN7 (tetraspanin 7)
- NRG3 (neuregulin 3)
- HPCAL4 (hippocalcin like 4)
- SLC1A2 (solute carrier family 1 member 2)
- RAPGEF4 (Rap guanine nucleotide exchange factor 4)
- KIF1B (kinesin family member 1B)
- LSAMP (limbic system associated membrane protein)
- SNN (stannin)
- HEPN1 (hepatocellular carcinoma, down-regulated 1)
- PPP2R2B (protein phosphatase 2 regulatory subunit Bbeta)
- ATP1A2 (ATPase Na+/K+ transporting subunit alpha 2)
- PNMA2 (PNMA family member 2)
- HEPACAM (hepatic and glial cell adhesion molecule)
- ARNT2 (aryl hydrocarbon receptor nuclear translocator 2)
- MAP1A (microtubule associated protein 1A)
- ATP6V1G2 (ATPase H+ transporting V1 subunit G2)
- CDK5R1 (cyclin dependent kinase 5 regulatory subunit 1)
- ERC2 (ELKS/RAB6-interacting/CAST family member 2)
- THRA (thyroid hormone receptor alpha)
- PACSIN1 (protein kinase C and casein kinase substrate in neurons 1)
- MRO (maestro)
- LIX1 (limb and CNS expressed 1)
- SCN1A (sodium voltage-gated channel alpha subunit 1)
- KCNJ10 (potassium inwardly rectifying channel subfamily J member 10)
- NAP1L3 (nucleosome assembly protein 1 like 3)
- GPM6B (glycoprotein M6B)
- RTN1 (reticulon 1)
- MTURN (maturin, neural progenitor differentiation regulator homolog)
- STX1B (syntaxin 1B)
- KLHL32 (kelch like family member 32)
- WASF3 (WASP family member 3)
- CLIP3 (CAP-Gly domain containing linker protein 3)
- GPRC5B (G protein-coupled receptor class C group 5 member B)
- FMN2 (formin 2)
- ETNPPL (ethanolamine-phosphate phospho-lyase)
- FAM107A (family with sequence similarity 107 member A)
- TMOD2 (tropomodulin 2)
- KCNN3 (potassium calcium-activated channel subfamily N member 3)
- NTSR2 (neurotensin receptor 2)
- AKAP6 (A-kinase anchoring protein 6)
- C1orf216 (chromosome 1 open reading frame 216)
